Gene set: cx3cl1
Species: Homo sapiens
Database: Harmonizome dataset GeneRIF Biological Term Annotations
Description: chemokine (C-X3-C motif) ligand 1.  (NCBI Entrez Gene Database, 6376)
Set type: biological term
Association: gene-biological term associations from literature-supported statements describing functions of genes
Measurement: association by literature curation

Genes (33):
MIR503 RFX4 PTPRC CD36 CCL4 RETN CCL2 TLR2 GPS2 CD200 CXCL12 IFNG TSC22D3 EGFR MIR424 TNF MAPK14 TGFB1 C3 CX3CL1 FGFR1 GNAI1 IL15 NFKB1 AOC3
CXCL1 P2RY11 TLR4 CX3CR1 CD47 ADIPOQ ITGB2 CD14
